pH-gated monoatomic ion channel activity
Caenorhabditis elegans, Gene Ontology annotations

Enables the transmembrane transfer of an inorganic ion by a channel that opens in response to a change in proton concentration (pH).

Identifier: GO:0160128
Synonyms: proton-gated ion channel activity
Parent terms: is a ligand-gated monoatomic ion channel activity
Child terms with annotated genes: pH-gated sodium channel activity (1)
Aspect: molecular function
Evidence codes: ISS sequence or structural similarity

Genes annotated directly (1):
- asic-1 (Degenerin-like protein asic-1): enables, ISS

Further genes annotated to more specific terms (1):
asic-2
